Disease: autosomal dominant nonsyndromic deafness 74
Species: Saccharomyces cerevisiae S288C
Database: Alliance of Genome Resources disease annotations
Description: An autosomal dominant nonsyndromic deafness that has material basis in heterozygous mutation in the PDE1C gene on chromosome 7p14.3.
Identifier: DOID:0112165
Synonyms: autosomal dominant deafness 74; DFNA74; HEARING LOSS, AUTOSOMAL DOMINANT 74
Parent terms: is a autosomal dominant nonsyndromic deafness
Evidence codes: IEA electronic annotation

Associated genes (1):
- PDE2 (3',5'-cyclic-nucleotide phosphodiesterase PDE2): implicated via orthology, IEA based on PDE1C (Hsa)
